Organism: Homo sapiens
Source: Alliance of Genome Resources disease annotations
Evidence codes: IEA electronic annotation

Associated genes (7):
- FOS (Fos proto-oncogene, AP-1 transcription factor subunit): marker via orthology, IEA based on Fos (Rno)
- HCRT (hypocretin neuropeptide precursor): marker via orthology, IEA based on Hcrt (Rno)
- NOS2 (nitric oxide synthase 2): marker via orthology, IEA based on Nos2 (Rno)
- PIGB (phosphatidylinositol glycan anchor biosynthesis class B): implicated via orthology, IEA based on GPI10 (Sce)
- PMCH (pro-melanin concentrating hormone): marker via orthology, IEA based on Pmch (Rno)
- PMCHL1 (pro-melanin concentrating hormone like 1 (pseudogene)): marker via orthology, IEA based on Pmch (Rno)
- PMCHL2 (pro-melanin concentrating hormone like 2 (pseudogene)): marker via orthology, IEA based on Pmch (Rno)

Disease: sleeping sickness
A trypanosomiasis that results from infection by Trypanosoma brucei and gambiense, which is transmitted by the bite of an infected tsetse fly (Glossina spp). The symptoms include fever, headache, joint pain, itching, confusion, sensory disturbances, poor coordination and sleep disturbances.
Identifier: DOID:10112
Synonyms: African sleeping sickness; African trypanosomiasis; human African trypanosomiasis; Nagana
Parent terms: is a trypanosomiasis
